# aggressive periodontitis; periodontitis, juvenile

Organism: Homo sapiens
Source: Harmonizome dataset GAD Gene-Disease Associations
Set type: disease
Association: gene-disease associations curated from genetic association studies
Measurement: genetic association by data aggregation from genome-wide association and other genetic association studies

disease cluster belonging to disease group infection (Genetic Association Database)

Genes (12):
CYBA, IFNG, IL1RN, FCGR2A, IL10, CCL2, TGFB1, IL6, IL1B, TNF, IL1A, FCGR3B
